Curated Gene Ontology annotations of one organism
Evidence codes: ISS sequence or structural similarity

mitochondrial inner membrane (cellular component, GO:0005743)
- MT-CYB (Cytochrome b): located in, ISS

Organism: Francolinus francolinus
